# GOBP_REGULATION_OF_AMINO_ACID_METABOLIC_PROCESS

Organism: Homo sapiens
Source: MSigDB 2026.2.Hs, GO biological process

regulation of amino acid metabolic process

Members (11):
- ATP2B4 (ATPase plasma membrane Ca2+ transporting 4)
- BCKDK (branched chain keto acid dehydrogenase kinase)
- PPM1K (protein phosphatase, Mg2+/Mn2+ dependent 1K)
- CLN3 (CLN3 lysosomal/endosomal transmembrane protein, battenin)
- DAOA (D-amino acid oxidase activator)
- HNF4A (hepatocyte nuclear factor 4 alpha)
- ACMSD (aminocarboxymuconate semialdehyde decarboxylase)
- MIR21 (microRNA 21)
- GLS (glutaminase)
- NR1H4 (nuclear receptor subfamily 1 group H member 4)
- ATCAY (ATCAY kinesin light chain interacting caytaxin)

Exact source: GO:0006521
